# apolipoprotein A-I receptor activity

Organism: Canis lupus familiaris
Source: Gene Ontology annotations
Aspect: molecular function
Evidence codes: IBA biological aspect of ancestor; IEA electronic annotation

Combining with an apolipoprotein A-I receptor ligand and transmitting the signal from one side of the membrane to the other to initiate a change in cell activity.

Genes annotated directly (2):
- ABCA7 (ATP binding cassette subfamily A member 7): enables, IBA; IEA
- ABCA1 (ATP binding cassette subfamily A member 1): enables, IEA

Identifier: GO:0034188
Parent terms: is a transmembrane signaling receptor activity; is a apolipoprotein receptor activity
